Gene list: BL1789 (PAXIP1)
Species: Homo sapiens
Database: Harmonizome dataset NURSA Protein Complexes
Set type: protein complex
Association: protein-protein complex associations by identification of protein in complex recovered using IP-MS
Measurement: protein complex by immuno-precipitation followed by mass spectrometry

Genes (309):
ANXA2, EEF1B2, ZCCHC8, FLNA, RBBP4, U2AF1, HNRNPUL1, IQGAP1, RPL23A, SND1, HSP90AA1, ILF3, MTREX, NUMA1, PSMB1, RIF1, DHX9, DEK, DSG1, HNRNPD, EXOSC8, KDM1A, AKAP8L, IPO5, ACTG2,
TUBB4B, RBM25, GPI, TBL3, RPLP0, PARP1, RPS27A, MAP7D3, CLIC1, MKI67, RUVBL2, SNRPD3, HNRNPA0, PRPF40A, TMPO, POLR1E, LAS1L, VPS35, SFPQ, HNRNPC, CLTC, PARVA, ELOB, YWHAB, RUVBL1,
GTSE1, HSPA9, RBM10, PPIB, RFC2, PRPF19, ENO1, VIM, PCMT1, HNRNPUL2, SMARCD1, DDX17, LAMB4, SF3B2, KLHDC7A, SP1, NPM1, SYMPK, CDSN, RPL17P39, GTF3C2, HDAC2, HCFC1, DCPS, ARHGEF2,
PSMA2, SSX7, NUDT5, NFKBIL1, MVP, JUP, IARS1, PCNA, UTP18, ZFTRAF1, POLR2E, CCAR1, VARS1, STK40, HNRNPK, MADD, SYNCRIP, CCT8, RPLP1, ACTC1, SRP14, YWHAZ, DDX1, DDX50, SPTAN1,
HSPA1B, H2BC10, PSMC2, AIMP2, ANXA1, CAND1, RPL18, TUBA1C, RPL19, ELOC, NHERF1, AARS1, COIL, TOP1, RBM14, TUBB6, CBR4, TRIM21, DDX52, DDX46, PAXIP1, NIPBL, UBA1, HSPA4, PTBP1,
TGM3, SF3B3, TPM4, TCOF1, H1-3, TCP1, AP3B1, TAF6L, DDX3Y, NOLC1, DPY30, ELOA, KPNB1, RFC5, PGK1, FUS, LNPEP, MCM4, POLR1A, ADD1, RPL11, EWSR1, TUBA1B, HNRNPH3, RBM7,
TOP2B, NUCLEOLIN, EXOSC10, VCP, MAD1L1, CCT5, RFC3, KIF23, ADD3, DKC1, HNRNPAB, HNRNPF, TUBA4A, GTF2I, CSTA, PCBP3, PUF60, NCBP3, HNRNPM, HSPB1, PRDX4, GTF3C4, SLTM, ZNF148, EEF1A1,
HSPA6, ACTL6A, MATR3, MSH6, LDHB, ACTN4, PRDX2, SNRNP200, TXNRD1, DCD, HNRNPH2, PRDX1, ARID2, ACTBL2, RAVER1, EIF2S3, KPNA2, FLNB, HNRNPA2B1, MYO6, XRCC6, EPB41L2, SUPT16H, RPL7, HRNR,
TPR, NAIP, DDX21, EFTUD2, SEPTIN9, HSPA8, TOP2A, PABPC1, CSNK2A2, DDB1, NONO, RFC1, FASN, CARM1, TP53BP1, PRPF8, RFC4, MED8, NHP2, DNAH8, MDC1, GAPDH, FBXO31, PRKDC, SENP3,
PDIA6, HSPA1A, H2AC8, KHSRP, RANGAP1, DYNC1H1, SEPTIN2, RTRAF, SUPT3H, ACTR5, H4C16, WDR3, FIP1L1, RPL15, HNRNPR, HMGB1, ACTB, TPI1, NOP56, HNRNPA1, RAB38, EPRS1, U2AF2, RPL12, CSNK2A1,
DDX5, S100A9, SMARCC2, HSP90AB1, EXOSC3, RCOR1, EFCAB8, PLEKHA7, SNRPN, TUBA3E, HNRNPH1, TBL1Y, WDR36, LMNA, DNAJB11, ALDOA, RACGAP1, HNRNPU, PICALM, SET, ZMYND8, SNRPD1, DSP, NIBAN2, RPLP2,
MAPRE1, AKAP8, PYGL, GCN1, DUS3L, STAT3, P4HB, GTF2IRD1, LDHA, RPL3, POLR1C, RBM39, PDE3A, HSPA1L, PKM, HSPA5, PSMC5, CDC5L, ALYREF, HLTF, TARDBP, TUBB, SUGP2, SEC16A, TARS1,
TKT, POLR1G, YJU2, TRIM28, DHX15, CCAR2, PBRM1, PWP2, EIF3H
